Transcription factor: SIX3 (SIX homeobox 3)
Species: Homo sapiens
Database: ChEA3 tissue library, skin
Content: genes co-expressed with the factor in samples of this tissue

Co-expressed genes (300):
SPATA4 CRB1 IGHVIII-67-3 RP11-598G2.1 RP11-413N13.1 IGHVIII-26-1 RP4-655C5.7 RP11-726G23.8 RAB9AP5 CTD-3216D2.4 RP11-5K16.3 ELOCP10 ELOCP34 LL22NC03-102D1.16 NUP210P2 ELOCP12 ELOCP6 USP9YP16 GU182338.2 RP11-529J17.5 RP11-468N14.8 RP1-81D8.6 REXO1L9P RP11-586K12.5 USP9YP33
IGHVII-67-1 RP11-76H14.5 CTD-2057D4.2 AC010518.3 IGHD3OR15-3A IGHD3OR15-3B TRIM60P10Y RP11-1437A8.2 NMTRS-TGA3-1 RP11-395E19.5 AC005042.1 AC006499.9 AC008622.1 AC009121.1 AC011380.1 AC012363.1 AC016734.1 AC018902.1 AC022210.1 AC026449.1 AC055866.1 AC063956.1 AC063956.2 AC069499.1 AC073130.2
AC104581.1 AC105009.1 AL138751.1 AL158839.1 AL162426.1 AL356135.1 AP001888.1 CH17-184J24.2 CH17-184J24.3 CH17-184J24.4 CH17-220P3.1 CH17-220P3.2 CH17-220P3.3 CR759815.1 CR847794.1 CT476828.15 CT476828.7 CT476828.8 GU182339.6 GU182343.5 GU182351.11 GU182354.3 GU182354.5 GU182358.3 IGHD1-1
IGHD1-14 IGHD1-20 IGHD1-26 IGHD1-7 IGHD1OR15-1A IGHD1OR15-1B IGHD2-21 IGHD4-11 IGHD4-17 IGHD4-23 IGHD4-4 IGHD4OR15-4A IGHD4OR15-4B IGHD5-12 IGHD5-18 IGHD5-24 IGHD5-5 IGHD5OR15-5A IGHD5OR15-5B IGHD6-13 IGHD6-19 IGHD6-25 IGHD6-6 IGHD7-27 IGHV1OR16-2
IGHVIII-22-2 REXO1L10P RP1-66C13.2 RP11-145M9.2 RP11-147B8.3 RP11-157B13.10 RP11-23E10.5 RP11-324E6.8 RP11-32B5.4 RP11-483E23.12 RP11-536P16.11 RP6-166C19.17 RP6-166C19.18 RP6-166C19.20 RP6-166C19.23 SPDYE13 TRBD1 TRDD1 TRDD2 TRDD3 USP9YP24 VN1R105P WI2-1043J20.1 XXBAC-BCX105G6.11 RP11-27G13.5
UBDP1 DNAJC19P2 AL049872.1 AC008641.1 RP11-373F14.1 GU182352.6 SLC25A1P2 WI2-2221J1.1 AC010518.2 IGLVVII-41-1 IGHVIII-25-1 AC006445.1 AC137675.1 IGLV3-31 IGHVIII-67-2 RP11-475F14.1 IGLVI-42 TSPY23P TSPY16P GNG5P1 IGHVIII-5-1 RP11-373F14.2 GU182353.5 AC017019.1 KRT18P53
RP11-536C10.22 CH17-223I5.10 RP11-147B8.2 USP9YP35 XXBAC-B33L19.10 AC009892.2 AC007967.2 GU182343.7 AC137527.2 RP1-37N7.7 RP11-144A16.5 RP11-317O24.3 RP11-586K12.7 AC126407.1 AL135842.1 RP4-608O15.4 RP11-284H12.1 RP11-5C23.4 AC098784.1 RP11-269M20.2 RP11-856M7.7 CTC-281M20.3 IGHVII-65-1 RPS28P1 AC010154.2
AC005176.3 MRPS18BP1 RP11-536C10.17 TSPY24P RP11-507A3.1 TRAPPC2P8 LA16C-60G3.5 RP11-272G22.1 AC097463.2 AL133475.1 PNPLA4P1 YWHAEP2 KRTAP9-10P IGHVII-53-1 USP9YP12 RP11-390C19.1 RP1-207H1.2 RP11-56L13.6 ELOCP9 RP11-483E23.10 CRYGGP IGHVIII-47-1 CT476828.1 CT476828.10 CT476828.12
CT476828.13 CT476828.14 CT476828.16 CT476828.17 CT476828.18 CT476828.19 CT476828.2 CT476828.23 CT476828.24 CT476828.25 CT476828.3 CT476828.4 CT476828.6 CT476828.9 TRDJ1 RP11-1118M6.2 RBMY1KP RP11-139F9.1 RP5-1114G22.1 RP11-536C10.15 DBET TSPY14P IGHVII-62-1 RP11-192I24.1 CTD-3093M3.1
CYP3A137P RP11-5P18.11 IGHV3-50 RP11-483E23.5 RP6-166C19.12 RP6-166C19.13 RP6-166C19.15 RP6-166C19.19 RP6-166C19.21 RP11-677O4.5 IGHV8-51-1 RP11-548K12.11 IGHD2OR15-2A IGHD2OR15-2B RP11-363E6.1 USP9YP36 GJD2 RP11-32D4.1 USP9YP18 DASS-397D15.5 MRPS16P3 RP11-429G17.2 ELOCP13 HIF3A KB-1582A10.2
RP11-370P15.1 RP11-148O7.2 IGHD3-22 USP9YP23 RP3-468B3.4 CDY19P RP11-100N3.2 IGHVII-40-1 RPL34P29 RP5-837O21.8 RP11-626K17.2 TSPY18P TSPY19P RP11-183E24.1 RP4-562D20.2 RP11-463J7.1 RP11-651H2.1 MTND5P22 RP11-528M18.3 CYP3A54P AF196972.10 ELOCP5 RP11-480G7.3 IGKV3-34 RP11-359P14.3
RP5-1021I20.7 KRTAP19-11P TRIM60P11Y RP6-166C19.16 BTG4P1 DUX4L1 DUX4L2 DUX4L3 DUX4L5 DUX4L6 USP9YP6 LA16C-2F2.5 ELOCP35 AC024361.1 TRAPPC2P5 IGKV3D-34 AC015818.6 HSFY6P RP11-169E6.3 RP11-656A10.1 IGHVII-46-1 AC053503.2 RP11-541G7.4 RP11-989E6.1 AC006160.8
